Paragangliomas 4
Homo sapiens, Enrichr library Rare Diseases GeneRIF ARCHS4 Predictions

Set type: genes associated with a disease
Resource: https://www.ncbi.nlm.nih.gov/gene/about-generif

Genes (200):
AKT1S1, AMDHD2, ANAPC2, ANXA11, ARAP1, ARFGAP1, ARHGEF2, ATF6B, ATG2A, ATG9A, ATP13A1, ATP6V0C, ATXN2L, ATXN7L3, AXIN1, BAG6, BAX, BSG, BTBD2, CAMTA2, CAPNS1, CARM1, CCDC71, CD151, CDC37,
CHMP4B, CHPF2, CIC, CLASRP, CLCN7, CLPTM1, CLUH, CPTP, CRTC2, CSNK1G2, CTDNEP1, CTDSP1, DCAF15, DENND4B, DGKZ, DHX34, DLST, DNM2, DVL1, EHBP1L1, ELF4, ELL, EML3, EPN1, ERF,
ESRRA, FASTK, FBRS, FHOD1, FLOT1, FOXO4, FURIN, GAA, GAK, GNAI2, GNB2, GRINA, GRN, GSK3A, GTPBP6, HDAC10, ILRUN, IMPDH1, INO80E, INPPL1, INTS1, IRAK1, ISY1-RAB43, KDM5C, KIAA2013,
KIF1C, KLF16, KLHL21, KMT2B, LASP1, LENG8, LONP1, LRP10, MAFG, MAFK, MAP2K2, MAP2K7, MAP3K11, MAPK8IP3, MAPKAPK2, MBD6, MED15, MED25, MEF2D, MGAT1, MGRN1, MIB2, MINK1, MKNK2, MLLT6,
MOGS, MYO9B, NAGLU, NELFB, NEURL4, NFE2L1, NFKB2, NOP9, NPEPL1, NPLOC4, NUCB1, OAZ1, OGDH, OGFR, PACS1, PBX2, PCYT2, PLEKHM2, PLEKHO2, PNPLA2, PNPLA6, PPARD, PPP1R12C, PPP1R9B, PPP6R1,
PRKACA, PRKCSH, PRMT2IP, PTPA, PTPN23, RAB1B, RAB35, RAB5C, RAPGEF1, REXO1, RFNG, RUSF1, RXRA, RXRB, SBF1, SBNO2, SCAF1, SDF4, SEPTIN9, SH3BP5L, SHKBP1, SIN3B, SKIC2, SLC12A4, SLC16A3,
SLC38A10, SLC66A2, SMG5, SNRNP70, SQSTM1, SRRM2, STAT6, STK40, STRN4, SUPT5H, SUPT6H, SYMPK, SYVN1, SZRD1, TAF1C, TAOK2, TBC1D10B, TBC1D9B, TCIRG1, TFEB, TGFB1, TMBIM1, TMEM127, TMEM214, TMEM259,
TNFRSF1A, TNK2, TOM1, TPCN1, TPD52L2, TRAPPC14, TYK2, U2AF2, ULK1, UPF1, USF2, USP19, VASP, WASH2P, WBP2, WDR81, WDTC1, XAB2, ZC3H7B, ZMIZ2, ZNF710, ZNF787, ZNF865, ZSWIM8, ZYX
